# GAUAUUA

Organism: Arabidopsis thaliana
Source: miEAA, miRBase Seed family mature

microRNAs (1):
ath-miR171b-5p
